Organism: Homo sapiens
Source: miEAA, NPInter precursor

microRNAs (1):
hsa-mir-320a

microRNA set: CAR Intergenic 10
